PAX7 (paired box 7)
Homo sapiens, TFLink, small- and large-scale evidence

Targets (559):
ADAM28, FHIP1B, SEC22B, PPP1R13B, ZNF251, CDK12, ASS1, TPM3, RBBP5, TMEM160, SLC5A10, SF3A3, TRAJ34, RAD52, ODF1, BSPRY, LYRM4, NLRP1, TMBIM6, L3HYPDH, ZNF493, PRKCE, DEPDC5, ANAPC5, CLPB,
SH2B3, ACO2, ZNF585B, NT5DC3, LCP2, BLM, POMGNT2, CTTNBP2, CFAP20, RIPPLY2, CES4A, CTBP2, AKAP1, METTL25, MDH1, CCDC59, DHRSX, CSGALNACT2, POLDIP3, ADAMTS5, RIMS1, SPEF2, SNAP23, LIMA1, SSC5D,
ZNF600, TBCD, NHP2, HTR3B, LIPC, EGFR, AOPEP, DMD, ICAM1, GBA1, SEPTIN9, RPS6KB2, TM9SF3, NLGN1, P2RX6, LAPTM4B, GAS7, GGA3, KDM5C, ZNF517, BNC2, SLC12A8, EVI5, MIMS1, RTTN,
C1orf198, CWC22, MYO1E, EVI2A, CSMD3, OSBPL8, TUBD1, FBXL14, FGF19, CACNA1D, DHDDS, ARIH1, BAIAP2, FAM76A, IL4R, NEK7, ATAD2B, MXRA7, FRY, STRC, MSANTD4, CENPT, SMG7, G2E3, C8orf76,
NDST4, MIA3, RGMA, INTS10, DMXL2, CENPU, MGMT, SRRM1, HUS1, ZNF781, CLASP1, BICD1, ZNF106, WDHD1, VPS4A, POM121, SKP2, CCL4L1, USP8, MTF2, HLA-DOA, SMARCD2, ADAD2, KCTD1, MRPL44,
RNF34, JKAMP, CALCOCO1, HTD2, BAHCC1, HSPB3, CRYL1, PNLIP, DENND4A, ZNF225, PHF5A, SLC39A14, ANKRA2, KIAA0513, ENSA, UBXN2A, PPP2R1A, CLC, CPNE6, USP17L7, WWTR1, SIPA1L3, TRAJ30, CASC3, PTPRE,
MARCHF4, AQP9, CYRIB, SMARCE1, POU2F1, BUD23, RBM8A, EMB, RPP14, PRKAG2, ADAM10, SERPINB2, ARHGAP15, NRIP1, CAPN2, TARS2, RASA2, CDK6, ZEB2, SRSF7, FOXK2, EPB41L3, TRMT1, LINS1, TUBA1B,
DDX5, MRPS23, EFHC1, SLC25A3, TMEM79, RNPEP, FASTK, RAB3D, PUM2, EIF2B5, DNM2, SPTBN1, GPR141, PCBP3, TMEM205, CYB561, FOXJ3, ADAM22, CNIH4, CALM3, FNDC3B, CDH20, CTIF, ERICH1, SDC2,
GCNT2, NR3C1, NMD3, PIPOX, KLHL14, SH2D4B, PTTG1IP, SMG8, CCNG2, PDP1, SLC4A1AP, ADAMTSL5, INTS5, EIF4H, BBX, HMOX2, NR1H2, TLE6, CTNND2, INTS6, ZFP30, BRF1, KCNIP2, IQCK, UBB,
TLE4, FBXW7, LIMCH1, SBNO2, CYB5R4, RASSF1, SGTB, CLIP1, MAPK4, PTPN4, TRAPPC3, BAALC, PSD3, CAB39L, WDR18, KDM1A, SPATS2L, DCTN6, WT1, HMG20A, VEZF1, HPS4, TAX1BP1, ZNF827, RPN2,
CDK5RAP1, NDEL1, FCRL2, UBR3, MGST1, ATP8A1, PSMD1, RND3, CRAT, WBP2, GASK1B, ST3GAL5, PTDSS2, TBC1D4, TRAPPC10, SECISBP2L, CTNNBL1, RAD51B, PNLDC1, RBM47, CHRNA3, ATAD5, GIGYF2, RANBP2, CRPPA,
SPPL2B, EHD3, UCHL1, MOV10L1, PATJ, ACACA, PARVB, ECHDC1, PRUNE2, NFIA, IL1RN, TTLL6, GRK4, CLEC12B, P4HA2, QTGAL, DNAJC30, TFAP2A, FLAD1, MRPL1, SMARCA2, DSCAML1, SORT1, DDX18, NIPAL2,
C12orf76, GLUD1, INPP1, KDSR, TXNRD3, PCDHAC2, SPAG4, SEL1L, WARS1, HMBOX1, ARMC9, EPRS1, PUS3, SZT2, UTP15, NPLOC4, H3-3A, GATB, SUN3, LPP, DCN, GALM, MRRF, CELF2, UTP3,
CWF19L1, ARHGEF10, DCTN1, CPA5, REV3L, GSPT1, FAM91A1, FUZ, DNAH9, ADAMTS10, TUT1, NSMAF, PRKCH, PPFIA3, PIGS, CNKSR3, AP2B1, MOCS2, PDCD4, HK1, ZNF331, CA5B, SPINK1, CDH13, ZCCHC24,
PRND, KMT2A, CORO1C, TTLL2, AP1S2, DDX25, TJP1, ZNF195, SLX4IP, RPL5, SCN2A, CSTPP1, PLD4, CALM1, ATP5MG, TAF6L, ELAVL2, KIF21A, GNPTAB, RRM2B, SEPHS1, SCGB2B2, CPEB1, ADAR, PUM1,
MRPS15, ARID1A, SGO2, TBC1D14, ITIH4, USP24, RNF130, RFC1, CHD7, NHLRC1, COX16, CCDC159, FCHSD2, PPIP5K2, ADNP, NDUFS7, NDRG1, DNAJB6, TTI2, FAM193B, ADD1, USP27X, MRPL17, UBC, NR3C2,
COPS3, ULK4, CUL2, LRRFIP2, MUSTN1, PEAK1, NMU, GGNBP2, GFUS, SIRT4, LRRC19, FAM114A1, TNFRSF10B, STRN4, STRA6, AMZ2, PLA2G4D, FAP, ZCCHC7, FHL2, BANP, RAB3GAP2, CLASP2, CH25H, FAM110B,
C12orf60, CAMTA1, CUEDC2, PAM16, RPS6KA5, RCOR1, HSD17B2, ENAH, IGFL2, PIGM, ZNF16, GALNT11, DLGAP1, ATP6V1B2, SNX8, SUGT1, ANXA6, RPL36, SPARC, FANCA, NIN, NMRAL1, DHRS2, CDC42EP3, RASSF5,
ANKRD13A, GTF2H4, CRYBG2, LGALS3BP, TTC21B, ZNF254, GP6, BTNL8, SNX2, C2CD5, CR1, CIAPIN1, ARHGEF10L, PKM, EHMT1, EGR2, GRWD1, ZFAND5, MMP27, RNMT, DPP9, MFF, TNIK, XPO5, RAB11A,
PIERCE2, C19orf48P, ME2, MATR3, SETX, CFAP299, CDCA2, ITM2C, PRTFDC1, KCTD9, B3GNT5, PTGER2, EIF3F, TCF3, PPP1R14C, CHCHD5, INTS12, GIN1, NEDD4L, WDPCP, KDM4B, MARK3, SETD1A, GOLM2, SOCS4,
TCF12, MEIS3, CACYBP, PTPA, EIF2B3, SNAI2, B3GALNT1, GSTCD, SCML4, GRM8, SMG5, TMED3, U2SURP, CARMIL2, DNAJC16, GEMIN6, HOXB3, TNKS, SLC37A3, ATP11A, LGI1, ASMTL, KCNN3, DTD2, ACAD10,
RPL27, SEMA6A, PPP1CC, WDR59, MTFR1, DYNLRB1, TMIGD3, CCNL1, MEIS1, TMEM179, UBE2I, ACP3, SPRED2, LRRC8B, NUP93, HSD17B7, CRACR2B, NNMT, MAPK8IP3, REV1, ZBTB20, RBBP8, CTSA, SLC12A1, VARS2,
CHN2, ZNF790, GFOD1, CALM2, DGKI, BPI, NEBL, SPOP, SF3B5
